Transcription factor: NR6A1 (nuclear receptor subfamily 6 group A member 1)
Species: Homo sapiens
Database: ChEA3 tissue library, breast
Content: genes co-expressed with the factor in samples of this tissue

Co-expressed genes (300):
WIPF3, PLCE1, ME2, UBE2W, NEGR1, LMOD3, RP11-694O4.1, TTC28, ASB15, PPARA, EML6, RP11-356M20.2, GTF2IP13, CADPS, FOXP1, MLLT3, NTNG1, WIPF2, RNF168, PCDHGA10, SLC2A4, GPR62, TREH, CCNI2, AC013470.8,
VTI1BP1, FGF12, TPH1, RP11-229P13.2, GPM6A, RAB41, SYCE1L, PHKG1, RP11-154D6.2, P2RY11, RP11-255B23.1, ZNF26, RP11-953B20.2, SHOX, CCR10, RP11-315D16.2, HOXC9, AC243587.1, HMGN2P5, C5orf63, HMGN5, CD47, HNRNPA1P54, RPL23AP65, RP4-569D19.5,
FAM107A, CRB1, BRICD5, GTF2H5, BICC1, TFDP2, RP11-734E19.1, SKIL, RP3-399J4.2, CTC-534B23.1, FGF8, RP11-24B13.2, RP11-641D5.1, ZC3H18, FAM184B, Z97634.3, AC004386.4, ASLP1, SRSF6, GS1-257G1.1, HSPA4, RPL12P36, MMP24, CTD-2192J16.22, LYRM1,
RP11-58A17.2, TIMM13, PLD5, TEN1-CDK3, SLC60A2P1, ANK3, RBM22P2, FOXH1, GDPGP1, RP11-529J17.3, ZC3H8, RP11-64B16.2, FRG1DP, DGCR6, PET117, BLOC1S1, RNASEK-C17orf49, SLC24A2, EYA1, SPATA4, POLR2L, FUZ, RP11-345J4.5, RPL12P28, FKBP14,
CPEB1, AC009237.4, CCDC107, AC018892.8, RP11-179A10.2, SCYL3, CISD3, PET100, ACVR2A, KLHL34, RPL31P11, MIDEAS, TNRC6B, CCDC74BP1, HSPE1P22, RP11-72K17.2, BTBD7P1, SLC4A1APP1, PRKAR2A, JMJD8, B3GAT2, SUDS3P1, ANKS1B, SIX3, RP11-324H7.1,
TRAPPC5, CASP6, MAVS, UQCC3, CDIN1, NDUFA3, RP11-155G14.1, RP11-628J14.1, NEDD4L, RP11-633G11.1, ARHGAP19-SLIT1, GARIN2, RAD9A, ZNF333, PLD4, RPL23AP38, GOLGA2P10, TMEM223, BRD9P2, POLR1G, KLHL7, RAD54L2, HMGN2P20, RNF24, BORCS7,
CDHR2, CDH6, CTC-479C5.12, RAB29, GPATCH4, AVL9, GOLM2, AC006509.7, RP11-480O10.2, CATSPERH, RSPH9, RIC3, WDR55, PPM1K, DNASE1, UBXN11, PHAX, MRTO4, RP11-362F19.2, YIPF4, LY6K, GPS2P2, LRRC8E, GS1-393G12.13, COL19A1,
SNX22, PIAS2, LPAR4, C12orf43, C1QTNF2, MRPS11, ATG12, GJD2, OSBPL6, RP11-488C13.1, CABP7, DRC12, RP5-928E24.4, EEF1A1P31, NEK8, EIF5AL1, SNF8, HMGN1P38, ZNRD2, RP11-542C16.2, APOOL, SLC25A37, THTPA, ARID3A, VDAC1P13,
IL10RB, PARP1P1, AC124944.4, PTCD1, RPL23AP31, RP4-775C13.1, GCNT4, MACC1, PLIN3, PLEKHA3, ECI1, SCRG1, SLC3A1, ZNG1C, LTC4S, SINHCAFP3, RP11-468E2.4, ALKBH7, ELOB, MMAB, CHMP3, CHCHD5, RP5-994D16.11, NFATC2IP, TPP2,
ZFP91-CNTF, POFUT4, ALG14, MAMDC4, ISY1, UPF3AP2, SPATA17, TTPAL, PHLDA3, RP11-38O23.4, GRK4, DSEL, MARCKSL1P2, SNRPCP3, NENF, SIL1, COA8, BNIP3P23, OR4A19P, CEP19, GRIN3B, KCNJ16, SRA1, IK, PLAG1,
C14orf39, RPL35AP33, RP11-304C16.2, DYNC1I2P1, CNTLN, MAPDA, DNAJC17, YIPF2, PDZD7, RP11-439A17.5, AC009965.1, LYRM2, ZNF500, RAPGEF4, UBOX5, SAG, NCAM1, PIGM, RPL23AP93, NMT2, ZNF268, TMEM192, SNX17, CBARP, NEUROD1,
RPLP0P2, FAM32A, ECE2, FDX2, PPT2-EGFL8, ZNF576, RPS7P8, SDCCAG8, SMIM11, EXPH5, RP11-435I10.4, RP11-228M15.1, THAP3, GTF2IRD1P1, CORT, MORF4L1P7, ZNF688, ZDHHC24, SPATA33, USP9YP35, AP5S1, MRM2, CCBE1, DIXDC1, TMTC3
